Gene set: GOBP_NEGATIVE_REGULATION_OF_CELL_FATE_COMMITMENT
Species: Homo sapiens
Database: MSigDB 2026.2.Hs, GO biological process
Description: negative regulation of cell fate commitment
Exact source: GO:0010454

Members (10):
CD69 JAK3 DKK1 TBX21 STAT5A TNFSF18 MESP1 LOXL3 FZD7 LGALS1
